NCI-H82
Homo sapiens, Harmonizome dataset Sanger Dependency Map Cancer Cell Line Proteomics

Link: https://cellmodelpassports.sanger.ac.uk/passports/SIDM01131
Set type: cell line
Association: gene-cell line associations by differential expression of genes across cell lines
Measurement: protein expression by mass spectrometry

Higher abundance (99):
- PFAS (phosphoribosylformylglycinamidine synthase)
- DNAJC7 (DnaJ heat shock protein family (Hsp40) member C7)
- PPID (peptidylprolyl isomerase D)
- ZC3H8 (zinc finger CCCH-type containing 8)
- DIS3 (DIS3 exosome endoribonuclease and 3'-5' exoribonuclease)
- SLC4A1AP (solute carrier family 4 member 1 adaptor protein)
- YTHDF2 (YTH N6-methyladenosine RNA binding protein F2)
- MAPT (microtubule associated protein tau)
- PDHB (pyruvate dehydrogenase E1 subunit beta)
- PTBP2 (polypyrimidine tract binding protein 2)
- PITPNA (phosphatidylinositol transfer protein alpha)
- HDDC2 (HD domain containing 2)
- ATAD5 (ATPase family AAA domain containing 5)
- PTMS (parathymosin)
- MPHOSPH6 (M-phase phosphoprotein 6)
- SSBP3 (single stranded DNA binding protein 3)
- LIG3 (DNA ligase 3)
- KIF4A (kinesin family member 4A)
- DNM1L (dynamin 1L)
- METTL16 (methyltransferase 16, RNA N6-adenosine)
- LARP4 (La ribonucleoprotein 4)
- AHCY (adenosylhomocysteinase)
- UBE2S (ubiquitin conjugating enzyme E2 S)
- TRMT1 (tRNA methyltransferase 1)
- NTMT1 (N-terminal Xaa-Pro-Lys N-methyltransferase 1)
- MIOS (meiosis regulator for oocyte development)
- KIF2C (kinesin family member 2C)
- RPS27 (ribosomal protein S27)
- CMSS1 (cms1 ribosomal small subunit homolog)
- POLR3D (RNA polymerase III subunit D)
- TLE3 (TLE family member 3, transcriptional corepressor)
- EEF2K (eukaryotic elongation factor 2 kinase)
- GLUL (glutamate-ammonia ligase)
- UBR5 (ubiquitin protein ligase E3 component n-recognin 5)
- LARP1B (La ribonucleoprotein 1B)
- OR4K3 (olfactory receptor family 4 subfamily K member 3 (gene/pseudogene))
- PDCD2 (programmed cell death 2)
- SRP9 (signal recognition particle 9)
- PIN4 (peptidylprolyl cis/trans isomerase, NIMA-interacting 4)
- POLR2H (RNA polymerase II, I and III subunit H)
- PALMD (palmdelphin)
- CLUH (CLUH binding protein of NUMT mRNA)
- PPIH (peptidylprolyl isomerase H)
- SUGT1 (SGT1 assembly cochaperone of MIS12 kinetochore complex)
- KIF16B (kinesin family member 16B)
- ATP6V1G1 (ATPase H+ transporting V1 subunit G1)
- PDHA1 (pyruvate dehydrogenase E1 subunit alpha 1)
- GRWD1 (glutamate rich WD repeat containing 1)
- LZIC (leucine zipper and CTNNBIP1 domain containing)
- STRAP (serine/threonine kinase receptor associated protein)
- DDI1 (DDI proteasomal shuttling factor 1)
- ASPSCR1 (ASPSCR1 tether for SLC2A4, UBX domain containing)
- UCK2 (uridine-cytidine kinase 2)
- RUVBL2 (RuvB like AAA ATPase 2)
- ELAC2 (elaC ribonuclease Z 2)
- STK39 (serine/threonine kinase 39)
- UBE2T (ubiquitin conjugating enzyme E2 T)
- HAS1 (hyaluronan synthase 1)
- LRRC47 (leucine rich repeat containing 47)
- FUBP1 (far upstream element binding protein 1)
- BYSL (bystin like)
- TSPYL5 (TSPY like 5)
- LUC7L2 (LUC7 like 2, pre-mRNA splicing factor)
- IMPDH1 (inosine monophosphate dehydrogenase 1)
- CCT3 (chaperonin containing TCP1 subunit 3)
- PVOP2 (Pelvic organ prolapse, susceptibility to, 2)
- RBMX2 (RNA binding motif protein X-linked 2)
- EIF2B3 (eukaryotic translation initiation factor 2B subunit gamma)
- DPYD (dihydropyrimidine dehydrogenase)
- NUP62 (nucleoporin 62)
- RUVBL1 (RuvB like AAA ATPase 1)
- INSR (insulin receptor)
- LRWD1 (leucine rich repeats and WD repeat domain containing 1)
- DHPS (deoxyhypusine synthase)
- EIF5A (eukaryotic translation initiation factor 5A)
- OTX2 (orthodenticle homeobox 2)
- PUS7 (pseudouridine synthase 7)
- NXN (nucleoredoxin)
- SSB (small RNA binding exonuclease protection factor La)
- PSME4 (proteasome activator subunit 4)
- CHAF1B (chromatin assembly factor 1 subunit B)
- SRPK1 (SRSF protein kinase 1)
- BLMH (bleomycin hydrolase)
- EIF2B4 (eukaryotic translation initiation factor 2B subunit delta)
- GPKOW (G-patch domain and KOW motifs)
- PPAT (phosphoribosyl pyrophosphate amidotransferase)
- AGL (amylo-alpha-1,6-glucosidase and 4-alpha-glucanotransferase)
- SHPK (sedoheptulokinase)
- HSPBP1 (HSPA (Hsp70) binding protein 1)
- DDAH1 (dimethylarginine dimethylaminohydrolase 1)
- PAPSS1 (3'-phosphoadenosine 5'-phosphosulfate synthase 1)
- TUBB8 (tubulin beta 8 class VIII)
- UBE2V2 (ubiquitin conjugating enzyme E2 V2)
- SLX9 (SLX9 ribosome biogenesis factor)
- KPNA3 (karyopherin subunit alpha 3)
- PCBP4 (poly(rC) binding protein 4)
- NDRG3 (NDRG family member 3)
- EXOSC1 (exosome component 1)
- CAD (carbamoyl-phosphate synthetase 2, aspartate transcarbamylase, and dihydroorotase)

Lower abundance (98):
- FARP1 (FERM, ARH/RhoGEF and pleckstrin domain protein 1)
- ANTXR1 (ANTXR cell adhesion molecule 1)
- NIPSNAP3A (nipsnap homolog 3A)
- CDS1 (CDP-diacylglycerol synthase 1)
- TSC22D4 (TSC22 domain family member 4)
- PTBP1 (polypyrimidine tract binding protein 1)
- CD81 (CD81 molecule)
- COQ6 (coenzyme Q6, monooxygenase)
- UXS1 (UDP-glucuronate decarboxylase 1)
- PLXNB2 (plexin B2)
- AP1G1 (adaptor related protein complex 1 subunit gamma 1)
- WDR11 (WD repeat domain 11)
- DECR1 (2,4-dienoyl-CoA reductase 1)
- ZC3H18 (zinc finger CCCH-type containing 18)
- TMEM109 (transmembrane protein 109)
- NAV1 (neuron navigator 1)
- MFAP1 (microfibril associated protein 1)
- UBE2D3 (ubiquitin conjugating enzyme E2 D3)
- COX6C (cytochrome c oxidase subunit 6C)
- CHID1 (chitinase domain containing 1)
- DNAH11 (dynein axonemal heavy chain 11)
- MORC3 (MORC family CW-type zinc finger 3)
- SMAD1 (SMAD family member 1)
- TJP2 (tight junction protein 2)
- FAM120A (family with sequence similarity 120 member A)
- LONP2 (lon peptidase 2, peroxisomal)
- TBL2 (transducin beta like 2)
- PTPN12 (protein tyrosine phosphatase non-receptor type 12)
- UBE2Z (ubiquitin conjugating enzyme E2 Z)
- STIM2 (stromal interaction molecule 2)
- VPS29 (VPS29 retromer complex component)
- EPHA2 (EPH receptor A2)
- NME3 (NME/NM23 nucleoside diphosphate kinase 3)
- RAB14 (RAB14, member RAS oncogene family)
- SMARCC2 (SWI/SNF related BAF chromatin remodeling complex subunit C2)
- MTCH1 (mitochondrial carrier 1)
- SEL1L (SEL1L adaptor subunit of SYVN1 ubiquitin ligase)
- NDUFB11 (NADH:ubiquinone oxidoreductase subunit B11)
- PRKACA (protein kinase cAMP-activated catalytic subunit alpha)
- TADA3 (transcriptional adaptor 3)
- RPL34 (ribosomal protein L34)
- LOC101928860
- PYGL (glycogen phosphorylase L)
- NFXL1 (nuclear transcription factor, X-box binding like 1)
- RALGAPB (Ral GTPase activating protein non-catalytic subunit beta)
- THBS3 (thrombospondin 3)
- PTOV1 (PTOV1 extended AT-hook containing adaptor protein)
- HSPA6 (heat shock protein family A (Hsp70) member 6)
- CEP290 (centrosomal protein 290)
- ADH1B (alcohol dehydrogenase 1B (class I), beta polypeptide)
- UFL1 (UFM1 specific ligase 1)
- SAP18 (Sin3A associated protein 18)
- PON2 (paraoxonase 2)
- IQGAP1 (IQ motif containing GTPase activating protein 1)
- PNPO (pyridoxamine 5'-phosphate oxidase)
- GNAI2 (G protein subunit alpha i2)
- GSTK1 (glutathione S-transferase kappa 1)
- RAB18 (RAB18, member RAS oncogene family)
- ABCB6 (ATP binding cassette subfamily B member 6 (LAN blood group))
- RPL28 (ribosomal protein L28)
- RALY (RALY heterogeneous nuclear ribonucleoprotein)
- CDC42 (cell division cycle 42)
- SFN (stratifin)
- APOL4 (apolipoprotein L4)
- ZNF229 (zinc finger protein 229)
- C1D (C1D nuclear receptor corepressor)
- MXRA7 (matrix remodeling associated 7)
- ZNF740 (zinc finger protein 740)
- ZFP91 (ZFP91 zinc finger protein, atypical E3 ubiquitin ligase)
- TOM1L1 (target of myb1 like 1 membrane trafficking protein)
- ESYT1 (extended synaptotagmin 1)
- BLOC1S4 (biogenesis of lysosomal organelles complex 1 subunit 4)
- MBLAC2 (metallo-beta-lactamase domain containing 2)
- SERPINA10 (serpin family A member 10)
- RAP2C (RAP2C, member of RAS oncogene family)
- ATP2B2 (ATPase plasma membrane Ca2+ transporting 2)
- ECE1 (endothelin converting enzyme 1)
- PDS5B (PDS5 cohesin associated factor B)
- GMPR2 (guanosine monophosphate reductase 2)
- MAN2C1 (mannosidase alpha class 2C member 1)
- SERPINH1 (serpin family H member 1)
- PLA2G15 (phospholipase A2 group XV)
- CDK5RAP2 (CDK5 regulatory subunit associated protein 2)
- DNAJC21 (DnaJ heat shock protein family (Hsp40) member C21)
- AP2S1 (adaptor related protein complex 2 subunit sigma 1)
- ARID1B (AT-rich interaction domain 1B)
- AASTH16
- WAPL (WAPL cohesin release factor)
- ERCC6 (ERCC excision repair 6, chromatin remodeling factor)
- LNPEP (leucyl and cystinyl aminopeptidase)
- STXBP2 (syntaxin binding protein 2)
- NBAS (NBAS subunit of NRZ tethering complex)
- TRBV7-6 (T cell receptor beta variable 7-6)
- ABI1 (abl interactor 1)
- QPCTL (glutaminyl-peptide cyclotransferase like)
- USP33 (ubiquitin specific peptidase 33)
- S100A11 (S100 calcium binding protein A11)
- ABLIM1 (actin binding LIM protein 1)
